Organism: Homo sapiens
Source: CellMarker 2.0
Tissue: Brain
Condition: normal

Marker genes (1):
- TBR1 (T-box brain transcription factor 1): experiment (PMID 35110736)

Cell type: Postmitotic neuron, Brain
Papers: Autism genes converge on asynchronous development of shared neuron classes. Nature 2022 (PMID 35110736)
